Disease: nuclear type mitochondrial complex I deficiency 22
Species: Xenopus tropicalis
Database: Alliance of Genome Resources disease annotations
Description: A nuclear type mitochondrial complex I deficiency that has material basis in homozygous or compound heterozygous mutation in the NDUFA10 gene on chromosome 2q37.3.
Identifier: DOID:0112069
Synonyms: MC1DN22; NDUFA10-related condition
Parent terms: is a autosomal recessive disease; is a nuclear type mitochondrial complex I deficiency
Evidence codes: IEA electronic annotation

Associated genes (1):
- ndufa10 (NADH:ubiquinone oxidoreductase subunit A10): implicated via orthology, IEA based on ND-42 (Dme), NDUFA10 (Hsa)
